# Viral_Krishnan04_59genes

Organism: Homo sapiens
Source: GeneSigDB
Tissue: Viral
Study organism: Human
Platform: Custom cDNA Array
Source paper: PMID 15308739, Table11

TABLE 1. Functionally related genes that were differentially expressed prior to induction in chronically infected ACH-2 cellsa a List of selected classes of genes  based on known function  that are differentially expressed in latently infected ACH-2 cells relative to the uninfected parental cell line A3.01. A number of genes involved in similar cellular functions previously not associated with the presence of proviral HIV were altered coordinately even during the latent nonreplicative stage.

Genes (52):
ALYREF, ARAP3, ARHGAP4, ARHGDIA, ARHGDIB, CCT3, CCT5, CCT7, CLIC1, COPS6, DNAJC7, EIF4A1, EIF4EBP1, GRPEL1, GTF3A, HDGF, HSPA9, HSPD1, HSPH1, ILF2, IPO7, KPNB1, MAZ, NUP88, NUTF2,
PPIB, PRPF8, PSMA4, PSMA5, PSMA6, PSMB10, PSMB4, PSMC3, PSMC5, PSMD13, PSMD3, PSMD8, PSME1, PSME2, PSME3, PSME4, RAB11B, RAB32, RAN, RANBP1, SF3A3, SFPQ, SNRPD3, SRF, TAF9,
U2AF1, YY1
